Organism: Mus musculus
Source: Gene Ontology annotations
Aspect: biological process
Evidence codes: IEA electronic annotation; IGI genetic interaction; IMP mutant phenotype; ISO sequence orthology

Genes annotated directly (19):
- Adamts9 (ADAM metallopeptidase with thrombospondin type 1 motif 9): involved in, IMP PMID:20096780
- Chd7 (chromodomain helicase DNA binding protein 7): acts upstream of or within, IMP PMID:26102480
- Eya1 (EYA transcriptional coactivator and phosphatase 1): acts upstream of or within, IMP PMID:21364285
- Fgf8 (fibroblast growth factor 8): acts upstream of or within, IGI with Six1 PMID:21364285; IGI with Eya1 PMID:21364285; IGI with Tbx1 PMID:21364285
- Fkbp10 (FK506 binding protein 10): acts upstream of or within, IMP (occurs in aorta) PMID:24777781
- Foxh1 (forkhead box H1): involved in, IMP PMID:15363409
- Hes1 (hes family bHLH transcription factor 1): involved in, IMP PMID:20122914
- Jag1 (jagged 1): involved in, IMP PMID:19509466
- Kat6a (K(lysine) acetyltransferase 6A): acts upstream of or within, IGI with Tbx1 PMID:22921202; IMP PMID:22921202
- Lrp1 (low density lipoprotein receptor-related protein 1): involved in, IMP PMID:19742316
- Naglu (alpha-N-acetylglucosaminidase (Sanfilippo disease IIIB)): acts upstream of or within, IMP PMID:26147524
- Nprl3 (nitrogen permease regulator-like 3): acts upstream of or within, IMP PMID:22538705
- Pdgfrb (platelet derived growth factor receptor, beta polypeptide): involved in, IGI with Lrp1 PMID:19742316
- Sec24b (SEC24 homolog B, COPII coat complex component): acts upstream of or within, IMP PMID:20215345
- Six1 (sine oculis-related homeobox 1): acts upstream of or within, IGI with Eya1 PMID:21364285; IGI with Tbx1 PMID:21364285; IGI with Fgf8 PMID:21364285
- Tbx1 (T-box 1): acts upstream of or within, IMP PMID:17916582; IGI with Six1 PMID:21364285; IGI with Eya1 PMID:21364285; IGI with Fgf8 PMID:21364285
- Tbx2 (T-box 2): involved in, IMP PMID:15459098
- Tfap2b (transcription factor AP-2 beta): involved in, IMP PMID:21829553
- Tgfbr2 (transforming growth factor, beta receptor II): involved in, IEA; ISO

Further genes annotated to more specific terms (16):
Acvrl1, Bmpr1a, Col3a1, Dll4, Efemp2, Eng, Hey1, Hey2, Mir143, Mir145a, Mylk, Prox1, Rbpj, Sox4, Srf, Tgfb2

GO term: aorta morphogenesis
The process in which the anatomical structures of an aorta are generated and organized. An aorta is an artery that carries blood from the heart to other parts of the body.
Identifier: GO:0035909
Parent terms: is a artery morphogenesis; part of aorta development
Child terms with annotated genes: ascending aorta morphogenesis (4); dorsal aorta morphogenesis (8); aorta smooth muscle tissue morphogenesis (6)
